Set: G beta:gamma signalling through PI3Kgamma
Species: Homo sapiens
Database: Harmonizome dataset Reactome Pathways 2014
Link: http://www.reactome.org/PathwayBrowser/#/R-HSA-392451
Set type: pathway

Genes (48):
- AKT1 (AKT serine/threonine kinase 1)
- AKT2 (AKT serine/threonine kinase 2)
- AKT3 (AKT serine/threonine kinase 3)
- CSF2 (colony stimulating factor 2)
- CSF2RA (colony stimulating factor 2 receptor subunit alpha)
- CSF2RB (colony stimulating factor 2 receptor subunit beta)
- GAB2 (GRB2 associated binding protein 2)
- GNB1 (G protein subunit beta 1)
- GNB2 (G protein subunit beta 2)
- GNB3 (G protein subunit beta 3)
- GNB4 (G protein subunit beta 4)
- GNB5 (G protein subunit beta 5)
- GNG10 (G protein subunit gamma 10)
- GNG11 (G protein subunit gamma 11)
- GNG12 (G protein subunit gamma 12)
- GNG13 (G protein subunit gamma 13)
- GNG2 (G protein subunit gamma 2)
- GNG3 (G protein subunit gamma 3)
- GNG4 (G protein subunit gamma 4)
- GNG5 (G protein subunit gamma 5)
- GNG7 (G protein subunit gamma 7)
- GNG8 (G protein subunit gamma 8)
- GNGT1 (G protein subunit gamma transducin 1)
- GNGT2 (G protein subunit gamma transducin 2)
- GRB2 (growth factor receptor bound protein 2)
- IL2 (interleukin 2)
- IL2RA (interleukin 2 receptor subunit alpha)
- IL2RB (interleukin 2 receptor subunit beta)
- IL2RG (interleukin 2 receptor subunit gamma)
- IL3 (interleukin 3)
- IL3RA (interleukin 3 receptor subunit alpha)
- IL5 (interleukin 5)
- IL5RA (interleukin 5 receptor subunit alpha)
- JAK1 (Janus kinase 1)
- JAK2 (Janus kinase 2)
- JAK3 (Janus kinase 3)
- PDPK1 (3-phosphoinositide dependent protein kinase 1)
- PIK3CA (phosphatidylinositol-4,5-bisphosphate 3-kinase catalytic subunit alpha)
- PIK3CB (phosphatidylinositol-4,5-bisphosphate 3-kinase catalytic subunit beta)
- PIK3CD (phosphatidylinositol-4,5-bisphosphate 3-kinase catalytic subunit delta)
- PIK3CG (phosphatidylinositol-4,5-bisphosphate 3-kinase catalytic subunit gamma)
- PIK3R1 (phosphoinositide-3-kinase regulatory subunit 1)
- PIK3R2 (phosphoinositide-3-kinase regulatory subunit 2)
- PIK3R3 (phosphoinositide-3-kinase regulatory subunit 3)
- PIK3R5 (phosphoinositide-3-kinase regulatory subunit 5)
- PIK3R6 (phosphoinositide-3-kinase regulatory subunit 6)
- RHOA (ras homolog family member A)
- SHC1 (SHC adaptor protein 1)
